Organism: Rattus norvegicus
Source: Rat Genome Database disease ontology annotations
Evidence codes: ISO sequence orthology

Genes annotated directly (5):
- B4galt7 (beta-1,4-galactosyltransferase 7): ISO from ClinVar PMID:25741868
- Col1a1 (collagen type I alpha 1 chain): ISO from ClinVar PMID:25741868
- Col2a1 (collagen type II alpha 1 chain): ISO from CTD; ISO from OMIM; ISO from ClinVar PMID:12429249; 2 more
- Dync2h1 (dynein cytoplasmic 2 heavy chain 1): ISO from ClinVar PMID:19361615
- Fgfr3 (fibroblast growth factor receptor 3): ISO from ClinVar PMID:10053006

Disease: Torrance type platyspondylic dysplasia
An osteochondrodysplasia characterized by decreased ossification of the skull base, disc-like platyspondyly, short thin ribs, hypoplastic pelvis with wide sacrosciatic notches and flat acetabular roof, and short tubular long bones with metaphyseal cupping that has material basis in heterozygous mutation in the COL2A1 gene on chromosome 12q13.11.
Identifier: DOID:0111508
Synonyms: lethal short-limbed platyspondylic dwarfism, Torrance type; lethal skeletal dysplasia; Platyspondylic Chondrodysplasia, Torrance-Luton Type; platyspondylic dysplasia, Torrance-Luton type; Platyspondylic Lethal Skeletal Dysplasia, Torrance Type; Platyspondylic Skeletal Dysplasia, Torrance Type
Parent terms: is a thanatophoric dysplasia
